# 18931459-Table2

Organism: Homo sapiens
Source: Enrichr library GeneSigDB
Set type: gene signatures transcribed from tables of published papers
Resource: https://pubmed.ncbi.nlm.nih.gov/22110038/

Genes (55):
CAPNS1 CCNB1IP1 CD82 CFD CHST12 COX6B1 COX8A COXFA4 CSTA EEF2 EIF3K FTH1 GAPDH GPX4 HLA-E HMGN2 LRG_10 MZT2B OAZ1 PPIA RPL10 RPL10A RPL11 RPL12 RPL13A
RPL17 RPL18A RPL21 RPL23 RPL24 RPL27A RPL29 RPL32 RPL36 RPL37 RPL37A RPL41 RPLP2 RPS15 RPS15A RPS16 RPS24 RPS25 RPS27 RPS29 RPS3 RPS3A RPS4X RPS8 RPSA
SNORA72 TMEM245 TPT1 TUBA1B TUT1

Study: PMID:18931459
